Organism: Caenorhabditis elegans
Source: WormEnrichr library Phenotypes WormBase 2018
Set type: genes associated with a phenotype

Genes (10):
- clk-2 (Telomere length regulation protein clk-2)
- drh-3 (Helicase ATP-binding domain-containing protein)
- helq-1 (Helicase POLQ-like)
- him-1 (Structural maintenance of chromosomes protein 1)
- lem-3 (Ankyrin repeat and LEM domain-containing protein 1 homolog)
- mul-1 (ShKT domain-containing protein)
- polq-1 (DNA polymerase theta)
- rad-51 (DNA repair protein RAD51 homolog)
- smk-1 (Serine/threonine-protein phosphatase 4 regulatory subunit 3-like central domain-containing protein)
- umps-1 (Orotidine 5'-phosphate decarboxylase)

Gene list: organism hypersensitive X ray irradiation WBPhenotype:0001666
